Organism: Mus musculus
Source: Alliance of Genome Resources disease annotations
Evidence codes: IEA electronic annotation

Associated genes (1):
- Gabra5 (gamma-aminobutyric acid type A receptor subunit alpha 5): implicated via orthology, IEA based on GABRA5 (Hsa)

Disease: developmental and epileptic encephalopathy 79
A developmental and epileptic encephalopathy characterized by onset in the first months of life of refractory seizures, severely impaired psychomotor development, hypomyelination, cerebral atrophy, and thinning of the corpus callosum that has material basis in heterozygous mutation in the GABRA5 gene on chromosome 15q12.
Identifier: DOID:0112215
Synonyms: DEE79; early infantile epileptic encephalopathy 79; EIEE79; GABRA5-RELATED CONDITION
Parent terms: is a early infantile epileptic encephalopathy; is a autosomal dominant disease; is a developmental and epileptic encephalopathy
